camptodactyly-tall stature-scoliosis-hearing loss syndrome
Xenopus tropicalis, Alliance of Genome Resources disease annotations

A syndrome characterized by camptodactyly, tall stature, scoliosis, and hearing loss that has material basis in partial loss of function in the FGFR3 gene on chromosome 4p16.

Identifier: DOID:0111160
Synonyms: camptodactyly, tall stature, and hearing loss syndrome; CATSHLS; CATSHL syndrome; FGFR3-RELATED CATSHL SYNDROME
Parent terms: is a autosomal genetic disease; is a bone development disease; is a syndrome; is a Hearing Loss; is a Congenital Hand Deformities
Evidence codes: IEA electronic annotation

Associated genes (1):
- fgfr3 (fibroblast growth factor receptor 3 (achondroplasia, thanatophoric dwarfism)): implicated via orthology, IEA based on FGFR3 (Hsa), fgfr3 (Dre)
